Disease: hereditary folate malabsorption
Species: Xenopus laevis
Database: Alliance of Genome Resources disease annotations
Description: A vitamin metabolic disorder characterized by impaired intestinal folate absorption and impaired transport of folate into the central nervous system resulting in megaloblastic anemia, diarrhea, immune deficiency, infections, and neurologic deficits that has material basis in homozygous or compound heterozygous mutation in the SLC46A1 gene on chromosome 17q11.2.
Identifier: DOID:0111678
Synonyms: congenital defect of folate absorption; congenital folate malabsorption; folic acid transport defect; SLC46A1-RELATED CONDITION
Parent terms: is a vitamin metabolic disorder; is a autosomal recessive disease; is a folic acid deficiency anemia; is a Malabsorption Syndromes
Evidence codes: IEA electronic annotation

Associated genes (1):
- slc46a1.L (solute carrier family 46 (folate transporter), member 1 L homeolog): implicated via orthology, IEA based on SLC46A1 (Hsa)
